dengue shock syndrome
Homo sapiens, Harmonizome dataset DISEASES Text-mining Gene-Disease Association Evidence Scores

A dengue disease that involves the most severe form of dengue fever, has_material_basis_in Dengue virus [NCBITaxon:12637] with four serotypes (Dengue virus 1, 2, 3 and 4), which are transmitted_by Aedes mosquito bite. The infection has_symptom easy bruising, has_symptom blood spots, has_symptom bleeding gums, and has_symptom nosebleeds. It is accompanied by circulatory collapse, involves hypotension, narrow pulse pressure (less than or equal to 20mm Hg), or frank shock. The shock occurs after two to six days of symptoms, followed by collapse, weak pulse, and blueness around the mouth. (Human Disease Ontology, DOID_0050125)

Set type: disease
Association: gene-disease associations from automated text-mining of biomedical literature
Measurement: association by text-mining

Genes (120):
RAF1, CLEC5A, ERVW-1, CSPG5, PLCE1, AVIL, G3BP2, ATR, MICB, CAPRIN1, KRAS, INTS8, STAT2, MRPL58, CHST11, F3, THBD, F2, TNF, RAB18, VEZF1, KIF5B, SERF1B, SERF1A, CD209,
FCGR1A, DGAT2L6, GOT1, DAXX, ALB, DDX6, RASGRF1, PRNT, TJP1, GOT2, STAT1, CDH5, ARHGAP35, BATF2, CLEC4M, G3BP1, C5AR1, UBA1, AHRR, IRF7, DMRT1, GDF2, ICAM3, PCDH8, IL1B,
IRF9, EIF5A, F7, SYT1, HLA-C, SHC1, IRF3, RPS6KA3, HPSE2, CCL5, IFNA1, RIGI, CXCL10, CD4, CSNK2A1, CHST14, IFNAR2, FCGR2A, DDX19B, IRF1, DCN, LSS, TYROBP, PLG, TNFSF8,
GABRB3, ISG20, ERG, FXYD1, ANGPT2, IL6, ANGPT1, HNRNPK, IL1RN, CD83, FGA, HES5, HLA-A, GNLY, IL10, GREM2, PTGIS, AKT3, CEBPB, PTGDR, MIF, PLAT, PROCR, MTDH, ICAM1,
HNRNPDL, NR5A1, KAT2B, ASCL1, HMGB1, GP1BA, PLA2G10, FDPS, HNRNPC, CD70, MAP2K1, PNMT, SERPINE1, CD74, MRC1, CEACAM1, SERPIND1, PDGFB, SLC1A3, OR10K2
